beta-alanine biosynthetic process
Macaca mulatta, Gene Ontology annotations

The chemical reactions and pathways resulting in the formation of beta-alanine (3-aminopropanoic acid), an achiral amino acid and an isomer of alanine. It occurs free (e.g. in brain) and in combination (e.g. in pantothenate) but it is not a constituent of proteins.

Identifier: GO:0019483
Synonyms: beta-alanine anabolism; beta-alanine biosynthesis; beta-alanine formation; beta-alanine synthesis
Parent terms: is a amino acid biosynthetic process; is a non-proteinogenic amino acid biosynthetic process
Aspect: biological process
Evidence codes: IBA biological aspect of ancestor; IEA electronic annotation

Genes annotated directly (2):
- UPB1 (beta-ureidopropionase 1): involved in, IBA; IEA
- DPYD (dihydropyrimidine dehydrogenase): involved in, IEA
